microRNA set: Fa2h
Species: Mus musculus
Database: miEAA, miRTarBase mature

microRNAs (1):
mmu-miR-26a-5p
